Gene set: PMC2774277-pone.0007856.s004.xls-UP E7-E5-Unnamed 2
Species: Homo sapiens
Database: Enrichr library Rummagene signatures
Study: PMC2774277
Set type: gene sets mined from supplementary tables of open-access papers
Resource: https://rummagene.com/

Labelled up (88):
- ADGRF5 (adhesion G protein-coupled receptor F5)
- AKR1B10 (aldo-keto reductase family 1 member B10)
- AKR1B15 (aldo-keto reductase family 1 member B15)
- ALDH1A3 (aldehyde dehydrogenase 1 family member A3)
- ANO3 (anoctamin 3)
- APCDD1 (APC down-regulated 1)
- BLNK (B cell linker)
- CBY2 (chibby family member 2)
- CDH8 (cadherin 8)
- CMBL (carboxymethylenebutenolidase homolog)
- COL12A1 (collagen type XII alpha 1 chain)
- COL4A2 (collagen type IV alpha 2 chain)
- COL5A2 (collagen type V alpha 2 chain)
- CREM (cAMP responsive element modulator)
- CST7 (cystatin F)
- EMP1 (epithelial membrane protein 1)
- EPHB3 (EPH receptor B3)
- F10 (coagulation factor X)
- FABP5 (fatty acid binding protein 5)
- FABP5P3 (fatty acid binding protein 5 pseudogene 3)
- FAM20A (FAM20A golgi associated secretory pathway pseudokinase)
- FBP1 (fructose-bisphosphatase 1)
- FHL5 (four and a half LIM domains 5)
- FLT4 (fms related receptor tyrosine kinase 4)
- FNDC1 (fibronectin type III domain containing 1)
- GAS6 (growth arrest specific 6)
- GFPT2 (glutamine--fructose-6-phosphate transaminase 2)
- GSTA1 (glutathione S-transferase alpha 1)
- GSTA2 (glutathione S-transferase alpha 2)
- GSTA3 (glutathione S-transferase alpha 3)
- GSTA5 (glutathione S-transferase alpha 5)
- GUCY1A2 (guanylate cyclase 1 soluble subunit alpha 2)
- HEY1 (hes related family bHLH transcription factor with YRPW motif 1)
- HSPA1A (heat shock protein family A (Hsp70) member 1A)
- IPMK (inositol polyphosphate multikinase)
- ITGA1 (integrin subunit alpha 1)
- ITGA6 (integrin subunit alpha 6)
- KLF2 (KLF transcription factor 2)
- KRT15 (keratin 15)
- LXN (latexin)
- LYVE1 (lymphatic vessel endothelial hyaluronan receptor 1)
- MAT1A (methionine adenosyltransferase 1A)
- MC5R (melanocortin 5 receptor)
- MFAP5 (microfibril associated protein 5)
- MGP (matrix Gla protein)
- MMP23B (matrix metallopeptidase 23B)
- MOXD1 (monooxygenase DBH like 1)
- MYLK (myosin light chain kinase)
- NEBL (nebulette)
- NELL2 (neural EGFL like 2)
- OLFML2B (olfactomedin like 2B)
- PDE3A (phosphodiesterase 3A)
- PECAM1 (platelet and endothelial cell adhesion molecule 1)
- PID1 (phosphotyrosine interaction domain containing 1)
- PIK3R1 (phosphoinositide-3-kinase regulatory subunit 1)
- PPP1R17 (protein phosphatase 1 regulatory subunit 17)
- PRPS2 (phosphoribosyl pyrophosphate synthetase 2)
- PTGDS (prostaglandin D2 synthase)
- PTGER3 (prostaglandin E receptor 3)
- RAMP2 (receptor activity modifying protein 2)
- RASGEF1A (RasGEF domain family member 1A)
- RELN (reelin)
- RHAG (Rh associated glycoprotein)
- S100A11 (S100 calcium binding protein A11)
- SDC2 (syndecan 2)
- SEMA3C (semaphorin 3C)
- SEMA6D (semaphorin 6D)
- SGCE (sarcoglycan epsilon)
- SGK1 (serum/glucocorticoid regulated kinase 1)
- SLC12A1 (solute carrier family 12 member 1)
- SLC16A2 (solute carrier family 16 member 2)
- SOX17 (SRY-box transcription factor 17)
- SULT1C3 (sulfotransferase family 1C member 3)
- SULT1C4 (sulfotransferase family 1C member 4)
- SULT1E1 (sulfotransferase family 1E member 1)
- SYTL2 (synaptotagmin like 2)
- TAGLN (transgelin)
- TCIM (transcriptional and immune response regulator)
- TIMP3 (TIMP metallopeptidase inhibitor 3)
- TLL1 (tolloid like 1)
- TM6SF1 (transmembrane 6 superfamily member 1)
- TMEM100 (transmembrane protein 100)
- TNFSF10 (TNF superfamily member 10)
- VEGFD (vascular endothelial growth factor D)
- VLDLR (very low density lipoprotein receptor)
- VWF (von Willebrand factor)
- WFDC1 (WAP four-disulfide core domain 1)
- WFDC2 (WAP four-disulfide core domain 2)
